Organism: Homo sapiens
Source: Enrichr library Rummagene signatures
Set type: gene sets mined from supplementary tables of open-access papers
Resource: https://rummagene.com/

Labelled up (8):
GALC, IGFBP5, IGSF1, MESP1, PLA2G10, PMEPA1, SPATA7, TFPI

Gene set: PMC4638154-pone.0116006.s028.docx-0-Genes Up-Regulated In MT1 Cells On 2D Plastic 1
Study: PMC4638154
